GO term: positive regulation of male gonad development
Species: Canis lupus familiaris
Database: Gene Ontology annotations
Description: Any process that activates or increases the frequency, rate or extent of male gonad development.
Identifier: GO:2000020
Synonyms: positive regulation of testicular development; positive regulation of testis development
Parent terms: is a positive regulation of gonad development; is a regulation of male gonad development
Regulates: positively regulates male gonad development
Aspect: biological process
Evidence codes: IEA electronic annotation; ISS sequence or structural similarity

Genes annotated directly (4):
- CITED2 (Cbp/p300 interacting transactivator with Glu/Asp rich carboxy-terminal domain 2): involved in, IEA
- SOX9 (SRY-box transcription factor 9): involved in, ISS
- DHX37 (DEAH-box helicase 37): involved in, IEA
- ZFPM2 (zinc finger protein, FOG family member 2): involved in, IEA
